Organism: Xenopus laevis
Source: Alliance of Genome Resources disease annotations
Evidence codes: IEA electronic annotation

Associated genes (2):
- cdh3.S (cadherin 3 S homeolog): implicated via orthology, IEA based on CDH3 (Hsa)
- cdh3.L (cadherin 3 L homeolog): implicated via orthology, IEA based on CDH3 (Hsa)

Disease: congenital hypotrichosis with juvenile macular dystrophy
A hypotrichosis that has material basis in a autosomal recessive mutation of the CDH3 gene on chromosome 16q22.1.
Identifier: DOID:0110711
Synonyms: HJMD; hypotrichosis with cone-rod dystrophy; hypotrichosis with juvenile macular dystrophy; juvenile macular degeneration and hypotrichosis; juvenile macular dystrophy and congenital hypotrichosis
Parent terms: is a autosomal recessive disease; is a physical disorder; is a macular degeneration; is a hypotrichosis
